cellular response to heat (GO:0034605)
Danio rerio, FishEnrichr library GO Biological Process 2018

Set type: genes annotated to a Gene Ontology biological process

Genes (20):
hspa14 si:dkey-18a10 hsbp1a sumo1 hikeshi hsf2 si:dkey-4p15 hsf5 hspa9 si:ch211-199o1 polr2d hsp70l hspa5 hsf4 hspa8 hsf1 hsc70 hsbp1l1 hspa13 hsp70
